# Esr2 (estrogen receptor 2 (beta))

Organism: Mus musculus
Source: DoRothEA
Confidence scale: A (highest, curated) to E (lowest, predicted from motifs or co-expression)

Confidence A, negative mode of regulation (1):
- Serpine1 (serine (or cysteine) peptidase inhibitor, clade E, member 1)

Confidence A, positive mode of regulation (14):
Colec12 Ctsd Ebag9 Fos Il1rap Jun Mknk2 Oxt Pgr Ptprc Rara Tert Tff1 Tgfa
